Organism: Xenopus laevis
Source: Gene Ontology annotations
Aspect: biological process
Evidence codes: ISS sequence or structural similarity

Genes annotated directly (1):
- stat3.L (signal transducer and activator of transcription 3 gene 1 L homeolog): acts upstream of or within, ISS

GO term: eating behavior
The specific behavior of an organism relating to the intake of food, any substance (usually solid) that can be metabolized by an organism to give energy and build tissue.
Identifier: GO:0042755
Synonyms: eating behaviour
Parent terms: is a feeding behavior
